phosphatidylinositol-3-phosphate binding
Aspergillus nidulans FGSC A4, Gene Ontology annotations

Binding to phosphatidylinositol-3-phosphate, a derivative of phosphatidylinositol in which the inositol ring is phosphorylated at the 3' position.

Identifier: GO:0032266
Synonyms: phosphatidylinositol 3-phosphate binding; PtdIns-3-P binding
Parent terms: is a phosphatidylinositol phosphate binding
Aspect: molecular function
Evidence codes: IBA biological aspect of ancestor; IEA electronic annotation

Genes annotated directly (3):
- ANIA_02224 (retromer subunit VPS17): enables, IBA; IEA
- ANIA_10594 (sorting nexin-3): enables, IBA; IEA
- ANIA_07037 (ESCRT-II subunit protein VPS36): enables, IEA

Genes annotated directly: enables, IBA (7):
- ANIA_00861 (autophagy-related protein 27)
- hsv2
- vps27 (ESCRT-0 subunit protein VPS27)
- mvp1 (sorting nexin Mvp1)
- atg18
- snx41
- atg2 (protein atg2)
